Organism: Candida tropicalis MYA-3404
Source: Gene Ontology annotations
Aspect: molecular function
Evidence codes: IEA electronic annotation

Genes annotated directly (2):
- PLC2 (Plc2p): enables, IEA
- PLC1 (phosphatidylinositol phospholipase C): enables, IEA

GO term: phosphatidylinositol-4,5-bisphosphate phospholipase C activity
Catalysis of the reaction: a 1,2-diacyl-sn-glycero-3-phospho-(1D-myo-inositol-4,5-bisphosphate) + H2O = 1D-myo-inositol 1,4,5-trisphosphate + a 1,2-diacyl-sn-glycerol + H+.
Identifier: GO:0004435
Synonyms: 1-phosphatidylinositol-4,5-bisphosphate phosphodiesterase activity; phosphatidylinositol-4,5-bisphosphate phospholipase C-type activity
Parent terms: is a C-type glycerophospholipase activity
